Organism: Xenopus tropicalis
Source: Alliance of Genome Resources disease annotations
Evidence codes: IEA electronic annotation

Associated genes (1):
- surf1 (SURF1, cytochrome c oxidase assembly factor): implicated via orthology, IEA based on SURF1 (Hsa), Surf1 (Dme)

Disease: mitochondrial complex IV deficiency nuclear type 1
A COX deficiency, benign infantile mitochondrial myopathy that has material basis in homozygous or compound heterozygous mutation in the SURF1 gene on chromosome 9q34.2.
Identifier: DOID:0070491
Synonyms: MC4DN1
Parent terms: is a autosomal recessive disease; is a COX deficiency, benign infantile mitochondrial myopathy
